# guanylate cyclase activity

Organism: Macaca mulatta
Source: Gene Ontology annotations
Aspect: molecular function
Evidence codes: IBA biological aspect of ancestor; IEA electronic annotation

Catalysis of the reaction: GTP = 3',5'-cyclic GMP + diphosphate.

Genes annotated directly (3):
- GUCY1A1 (guanylate cyclase 1 soluble subunit alpha 1): enables, IBA; IEA
- GUCY1A2 (guanylate cyclase 1 soluble subunit alpha 2): enables, IBA; IEA
- GUCY1B1 (guanylate cyclase 1 soluble subunit beta 1): enables, IBA; IEA

Genes annotated directly: enables, IEA; IBA (5):
NPR2, NPR1, GUCY2F, GUCY2D, GUCY2C

Identifier: GO:0004383
Synonyms: guanylyl cyclase activity
Parent terms: is a cyclase activity; is a phosphorus-oxygen lyase activity
